# phosphate ion homeostasis

Organism: Danio rerio
Source: FishEnrichr library Phenotype GeneRIF Predicted zscore
Set type: genes predicted for the term from their co-expression with genes already linked to it

Genes (66):
- ihha (Indian hedgehog signaling molecule a)
- rgs2 (regulator of G protein signaling 2)
- tm4sf4 (transmembrane 4 L six family member 4)
- yap1 (Yes1 associated transcriptional regulator)
- mespbb (mesoderm posterior bb)
- dusp6 (dual specificity phosphatase 6)
- myo1b (myosin IB)
- enpp1 (ectonucleotide pyrophosphatase/phosphodiesterase 1)
- csad (cysteine sulfinic acid decarboxylase)
- p2rx4a (purinergic receptor P2X, ligand-gated ion channel, 4a)
- arf1 (ARF GTPase 1)
- fzd2 (frizzled class receptor 2)
- mcamb (melanoma cell adhesion molecule b)
- ccn2a (cellular communication network factor 2a)
- havcr1 (hepatitis A virus cellular receptor 1)
- rasl11b (RAS-like, family 11, member B)
- mgp (matrix Gla protein)
- cd36 (CD36 molecule (CD36 blood group))
- fzd7b (frizzled class receptor 7b)
- tbxta (T-box transcription factor Ta)
- bmp2a (bone morphogenetic protein 2a)
- eaf2 (ELL associated factor 2)
- cyp3a65 (cytochrome P450, family 3, subfamily A, polypeptide 65)
- egf (epidermal growth factor)
- mttp (microsomal triglyceride transfer protein)
- cd2ap (CD2 associated protein)
- krt8 (keratin 8)
- lgals2a (galectin 2a)
- myo1cb (myosin Ic, paralog b)
- ybx1 (Y box binding protein 1)
- nherf1a (NHERF family PDZ scaffold protein 1a)
- sema3d (sema domain, immunoglobulin domain (Ig), short basic domain, secreted, (semaphorin) 3D)
- slc7a7 (solute carrier family 7 member 7)
- fabp2 (fatty acid binding protein 2, intestinal)
- ror2 (receptor tyrosine kinase-like orphan receptor 2)
- pllp (plasmolipin)
- ihhb (Indian hedgehog signaling molecule b)
- foxa3 (forkhead box A3)
- mpeg1.1 (macrophage expressed 1, tandem duplicate 1)
- shha (sonic hedgehog signaling molecule a)
- sdc2 (syndecan 2)
- abcc6a (ATP binding cassette subfamily C member 6a)
- creb3l2 (cAMP responsive element binding protein 3 like 2)
- plod1a (procollagen-lysine, 2-oxoglutarate 5-dioxygenase 1a)
- gspt1l (G1 to S phase transition 1, like)
- fzd8a (frizzled class receptor 8a)
- ak2 (adenylate kinase 2)
- dhrs9 (dehydrogenase/reductase 9)
- col10a1a (collagen, type X, alpha 1a)
- snx5 (sorting nexin 5)
- lyn (LYN proto-oncogene, Src family tyrosine kinase)
- ifi30a (IFI30 lysosomal thiol reductase a)
- anxa4 (annexin A4)
- shhb (sonic hedgehog signaling molecule b)
- mfng (MFNG O-fucosylpeptide 3-beta-N-acetylglucosaminyltransferase)
- fabp1b.1 (fatty acid binding protein 1b, tandem duplicate 1)
- tm4sf5 (transmembrane 4 L six family member 5)
- slc3a2a (solute carrier family 3 member 2a)
- mafba (MAF bZIP transcription factor Ba)
- grna (granulin a)
- ifitm5 (interferon induced transmembrane protein 5)
- pitpnaa (phosphatidylinositol transfer protein, alpha a)
- mmp14b (matrix metallopeptidase 14b (membrane-inserted))
- ajuba (ajuba LIM protein)
- net1 (neuroepithelial cell transforming 1)
- sparc (secreted protein, acidic, cysteine-rich (osteonectin))
